# PD224636

Organism: Homo sapiens
Source: Probes & Drugs

Targets (4):
- CTSK (cathepsin K): covalent; biochemical pActivity 6.4
- CTSB (cathepsin B): covalent; biochemical pActivity 5.1
- CTSS (cathepsin S): covalent; biochemical pActivity 7.1
- CTSL (cathepsin L): covalent; biochemical pActivity 7.4
